Organism: Schizosaccharomyces pombe
Source: Gene Ontology annotations
Aspect: biological process
Evidence codes: EXP inferred from experiment

Genes annotated directly (1):
- ark1 (aurora kinase): involved in, EXP PMID:29180432

Further genes annotated to more specific terms (4):
- plo1 (Polo kinase Plo1)
- cdc2 (cyclin-dependent protein kinase Cdk1/Cdc2)
- clp1 (Cdc14 family protein phosphatase Clp1)
- cdc13 (G2/M B-type cyclin Cdc13)

GO term: repair of mitotic kinetochore microtubule attachment defect
The mitotic cell cycle process where kinetochore microtubule attachment defects are corrected.
Identifier: GO:0140273
Synonyms: correction of mitotic kinetochore microtubule attachment defects; repair of mitotic kinetochore microtubule attachment defects
Parent terms: is a repair of kinetochore microtubule attachment defect; is a mitotic cell cycle process; part of mitotic metaphase chromosome alignment
Child terms with annotated genes: positive regulation of mitotic sister chromatid biorientation (5)
